# respiratory tube development

Organism: Homo sapiens
Source: miEAA, miRPathDB GO Biological process mature

microRNAs (32):
hsa-miR-101-3p, hsa-miR-125b-5p, hsa-miR-126-3p, hsa-miR-130a-3p, hsa-miR-133b, hsa-miR-140-5p, hsa-miR-143-3p, hsa-miR-145-5p, hsa-miR-155-5p, hsa-miR-181a-5p, hsa-miR-182-5p, hsa-miR-185-5p, hsa-miR-18a-5p, hsa-miR-190a-3p, hsa-miR-199a-5p, hsa-miR-200a-3p, hsa-miR-200b-3p, hsa-miR-200c-3p, hsa-miR-203a-3p, hsa-miR-297, hsa-miR-29b-3p, hsa-miR-378a-3p, hsa-miR-381-3p, hsa-miR-429, hsa-miR-452-5p,
hsa-miR-574-3p, hsa-miR-6740-5p, hsa-miR-6835-3p, hsa-miR-875-5p, hsa-miR-9-3p, hsa-miR-9-5p, hsa-miR-92a-3p
